Organism: Homo sapiens
Source: Enrichr library Rare Diseases AutoRIF ARCHS4 Predictions
Set type: genes associated with a disease
Resource: https://amp.pharm.mssm.edu/geneshot/

Genes (200):
A1BG, A1CF, AADAC, ABCB11, ABCB4, ABCC6, ABCG5, ABCG8, ACOT12, ACOX2, ACSM2A, ACSM2B, ACSM5, ACY1, ADH1A, ADH1C, ADH4, ADH6, ADI1, AFM, AGXT, AGXT2, AKR1C4, ALB, ALDH4A1,
AMBP, AMDHD1, ANG, ANGPTL3, AOX1, APCS, APOA5, APOC1, APOC2, APOC3, APOC4, APOC4-APOC2, APOF, APOH, ARG1, ASGR2, BAAT, BHMT, BHMT2, BLVRB, C2, C3, C3P1, C4A, C4B,
C4BPA, C6, C8A, C8B, C8G, C9, CES1, CFB, CFH, CFHR1, CFHR2, CFHR3, CFHR4, CFHR5, CMBL, CPB2, CYB5A, CYP2A6, CYP2B6, CYP2C18, CYP2C8, CYP2C9, CYP2D6, CYP2E1, CYP4A11,
CYP4A22, CYP4F2, CYP8B1, DIO1, DMGDH, DPYS, EHHADH, ENTPD5, EPHX1, F11, F12, F13B, F2, F7, F9, FCN2, FGA, FGB, FGG, FGL1, FMO3, FMO5, FTCD, G6PC1, GAMT,
GBP7, GC, GCKR, GJB1, GLYAT, GLYATL1, GLYCTK, GNMT, GPT, GPX2, GSTA1, GYS2, HAO1, HAO2, HGD, HGFAC, HNF4A, HP, HPD, HPN, HPR, HPX, HRG, HSD17B13, HSD17B6,
IGFALS, INHBC, ITIH1, ITIH3, ITIH4, KNG1, LDHD, LRG1, MASP2, MAT1A, MBL2, MLXIPL, MPST, MST1, MTARC2, MTND4P20, NAT2, NR1H4, NR1I2, ORM1, ORM2, OSGIN1, OTC, PAH, PCK2,
PGLYRP2, PHYH, PIPOX, PLG, PLGLB2, PON1, PON3, POR, PROC, PRODH2, RBP5, RDH16, RGN, RP4-608O15.3, RP5-966M1.6, SAA4, SARDH, SDS, SEC16B, SERPINA1, SERPINA10, SERPINA4, SERPINC1, SERPINF2, SHMT1,
SLC10A1, SLC22A1, SLC22A7, SLC25A47, SLC27A2, SLC27A5, SLC28A1, SLC2A2, SLC38A3, SLCO1B1, SULT2A1, TAT, TDO2, TMEM176A, TMPRSS6, TMT1A, TST, UGT1A1, UGT1A4, UGT2B15, UGT2B4, UGT2B7, UROC1, VNN1, VTN

Gene list: Hyperferritinemia cataract syndrome
